microRNA: hsa-miR-211-5p
Species: Homo sapiens
Database: DIANA-TarBase v9

Targets supported by HITS-CLIP (85):
- ACSL3 (acyl-CoA synthetase long chain family member 3)
- AK5 (adenylate kinase 5)
- ARAP2 (ArfGAP with RhoGAP domain, ankyrin repeat and PH domain 2)
- ARHGEF7 (Rho guanine nucleotide exchange factor 7)
- ARL8B (ARF like GTPase 8B)
- ARRDC3 (arrestin domain containing 3)
- ATL2 (atlastin GTPase 2)
- ATP5PF (ATP synthase peripheral stalk subunit F6)
- BCAS3 (BCAS3 microtubule associated cell migration factor)
- BPNT2 (3'(2'), 5'-bisphosphate nucleotidase 2)
- BTBD7 (BTB domain containing 7)
- C1S (complement C1s)
- CAMK1D (calcium/calmodulin dependent protein kinase ID)
- CBL (Cbl proto-oncogene)
- CCND2 (cyclin D2)
- CCPG1 (cell cycle progression 1)
- CDKL2 (cyclin dependent kinase like 2)
- CKB (creatine kinase B)
- CLIP2 (CAP-Gly domain containing linker protein 2)
- CLSTN3 (calsyntenin 3)
- CSDE1 (cold shock domain containing E1)
- DDX46 (DEAD-box helicase 46)
- DNTTIP2 (deoxynucleotidyltransferase terminal interacting protein 2)
- EFNB2 (ephrin B2)
- ELMOD1 (ELMO domain containing 1)
- ENSG00000285953
- ENSG00000289027
- ENSG00000289720
- ERMN (ermin)
- EXOC6B (exocyst complex component 6B)
- FGF12 (fibroblast growth factor 12)
- FMNL2 (formin like 2)
- HSD17B8 (hydroxysteroid 17-beta dehydrogenase 8)
- HSPA4L (heat shock protein family A (Hsp70) member 4 like)
- HUWE1 (HECT, UBA and WWE domain containing E3 ubiquitin protein ligase 1)
- IL6ST (interleukin 6 cytokine family signal transducer)
- JAK1 (Janus kinase 1)
- KCNA1 (potassium voltage-gated channel subfamily A member 1)
- KDM1A (lysine demethylase 1A)
- KIF5A (kinesin family member 5A)
- KRIT1 (KRIT1 ankyrin repeat containing)
- LMBRD1 (LMBR1 domain containing 1)
- MATR3 (matrin 3)
- NCKAP1 (NCK associated protein 1)
- NCOR1 (nuclear receptor corepressor 1)
- NDRG1 (N-myc downstream regulated 1)
- NEDD4L (NEDD4 like E3 ubiquitin protein ligase)
- NOTCH2 (notch receptor 2)
- OPTN (optineurin)
- PHF1 (PHD finger protein 1)
- PKM (pyruvate kinase M1/2)
- PLCL1 (phospholipase C like 1 (inactive))
- PLP1 (proteolipid protein 1)
- PNMA2 (PNMA family member 2)
- PPFIA1 (PPFI scaffold protein A1)
- PRPF3 (pre-mRNA processing factor 3)
- PTGES3 (prostaglandin E synthase 3)
- R3HDM1 (R3H domain containing 1)
- RAB18 (RAB18, member RAS oncogene family)
- RLF (RLF zinc finger)
- SCN2A (sodium voltage-gated channel alpha subunit 2)
- SEC23A (SEC23 homolog A, COPII component)
- SGTA (small glutamine rich tetratricopeptide repeat co-chaperone alpha)
- SHISA9 (shisa family member 9)
- SKIL (SKI like proto-oncogene)
- SLK (STE20 like kinase)
- SNCB (synuclein beta)
- SOCS6 (suppressor of cytokine signaling 6)
- SRP68 (signal recognition particle 68)
- SYN1 (synapsin I)
- TCEAL7 (transcription elongation factor A like 7)
- TCF4 (transcription factor 4)
- TNRC6B (trinucleotide repeat containing adaptor 6B)
- TPPP3 (tubulin polymerization promoting protein family member 3)
- TTC28 (tetratricopeptide repeat domain 28)
- UAP1 (UDP-N-acetylglucosamine pyrophosphorylase 1)
- UNC5D (unc-5 netrin receptor D)
- VPS36 (vacuolar protein sorting 36 homolog)
- WAPL (WAPL cohesin release factor)
- WDR26 (WD repeat domain 26)
- YPEL3 (yippee like 3)
- YTHDF1 (YTH N6-methyladenosine RNA binding protein F1)
- ZCCHC14 (zinc finger CCHC-type containing 14)
- ZFC3H1 (zinc finger C3H1-type containing)
- ZNF654 (zinc finger protein 654)

Targets supported by Luciferase Reporter Assay (10):
- PDE3A (phosphodiesterase 3A)
- M6PR (mannose-6-phosphate receptor, cation dependent)
- SSRP1 (structure specific recognition protein 1)
- IL11 (interleukin 11)
- IGFBP5 (insulin like growth factor binding protein 5)
- RAB22A (RAB22A, member RAS oncogene family)
- SOX4 (SRY-box transcription factor 4)
- SOX11 (SRY-box transcription factor 11)
- LIFR (LIF receptor subunit alpha)
- AP1S2 (adaptor related protein complex 1 subunit sigma 2)
